Gene set: Wolcott-Rallison syndrome ORPHA:1667
Species: Homo sapiens
Database: Enrichr library Orphanet Augmented 2021
Set type: genes associated with a disease
Resource: http://www.orphadata.org/

Genes (101):
ACBD3 AFF4 AP1G1 ARFGEF1 ARFGEF2 ASCC3 ATP11B ATP13A3 BIRC6 BTAF1 CCNT1 CCNT2 CDK13 CEP120 CNOT1 COG3 COPB1 DCAF17 DDX3X DHX15 DMXL1 EDEM1 EDEM3 EIF2AK3 EPC2
FAM91A1 FBXO38 FNDC3A GNA13 GORAB HEATR5B HECTD1 ICE1 LEMD3 MED13 MED23 MEX3C MIA3 MIER3 MIOS MON2 NUFIP2 NUP153 OSBP OTUD4 PDS5A PIK3R4 PIKFYVE POLR2B PPP1R15B
PPP4R3A PPP4R3B PRRC1 PUM2 RALGAPB RANBP2 RANBP6 RBAK RELCH REV1 RIC1 RLF SCAF8 SEC24A SEC24B SEL1L SETX SF3B1 SMC5 SP3 SPTY2D1 STT3B SUCO TM9SF3 TMEM131
TMEM39A TMEM87B TMF1 TNKS2 TRAPPC10 TRAPPC8 TRIP12 TRPM7 UBE4A UBR5 UFL1 USP24 USP34 USP38 WASHC4 YTHDF3 ZBTB1 ZBTB21 ZBTB5 ZC3H11A ZDHHC20 ZNF12 ZNF217 ZNF805 ZNF845
ZXDB
